GO term: positive regulation of the force of heart contraction
Species: Rattus norvegicus
Database: Gene Ontology annotations
Description: Any process that increases the force of heart muscle contraction.
Identifier: GO:0098735
Parent terms: is a regulation of the force of heart contraction
Aspect: biological process
Evidence codes: IEA electronic annotation; ISO sequence orthology; ISS sequence or structural similarity

Genes annotated directly (5):
- Myl2 (myosin light chain 2): involved in, ISS; ISO
- Nos1 (nitric oxide synthase 1): involved in, ISO
- Ryr2 (ryanodine receptor 2): involved in, IEA; ISO
- Slc8a1 (solute carrier family 8 member A1): involved in, ISO
- Slc9a1 (solute carrier family 9 member A1): involved in, IEA; ISO
